# bone deterioration disease

Organism: Homo sapiens
Source: Harmonizome dataset GWASdb SNP-Disease Associations
Set type: disease
Association: gene-disease associations by manual GWAS curation
Measurement: genetic association by data aggregation from genome-wide association and other genetic association studies

A bone structure disease that results_in change or damage of structure located_in bone. (Human Disease Ontology, DOID_0080007)

Genes (14):
- PRKN (parkin RBR E3 ubiquitin protein ligase)
- LOC100294145
- CSMD1 (CUB and Sushi multiple domains 1)
- GPC6 (glypican 6)
- PFKP (phosphofructokinase, platelet)
- RAB40C (RAB40C, member RAS oncogene family)
- STOX1 (storkhead box 1)
- PIGQ (phosphatidylinositol glycan anchor biosynthesis class Q)
- MYH14 (myosin heavy chain 14)
- ARL8B (ARF like GTPase 8B)
- EYS (EGF-like photoreceptor maintenance factor)
- AMPH (amphiphysin)
- DIRC3 (disrupted in renal carcinoma 3)
- HIVEP3 (HIVEP zinc finger 3)

Link: http://jjwanglab.org/gwasdb/gwasdb2/gwasdb2/go_trait/DOID:0080007
